# PMC3684860 F7

Organism: Homo sapiens
Source: Enrichr library PFOCR Pathways 2023
Set type: genes read from a pathway figure of a published paper
Resource: https://pfocr.wikipathways.org/

Genes (9):
- CRX (cone-rod homeobox)
- GNAT1 (G protein subunit alpha transducin 1)
- GNAT2 (G protein subunit alpha transducin 2)
- GUCA1A (guanylate cyclase activator 1A)
- NR2E3 (nuclear receptor subfamily 2 group E member 3)
- NRL (neural retina leucine zipper)
- OTX2 (orthodenticle homeobox 2)
- RORB (RAR related orphan receptor B)
- THRB (thyroid hormone receptor beta)

Study: PMC3684860
